Kinase: DYRK1B (dual specificity tyrosine phosphorylation regulated kinase 1B)
Species: Homo sapiens
Database: KEA3, prePPI library
Content: binding partners predicted by PrePPI

Interacting proteins (661):
ABCD3 ABL1 ABL2 ACTA1 ACTN1 ACTN2 ACTN3 ACTN4 ACVR1 ACVR1C ACVR2B ACVRL1 ADAM12 ADAM9 ADPRHL1 ADRB2 AGAP1 AGAP3 AGRN AKAP11 AKT1 AKT2 AKT3 ALK ALPK2
ALX4 AMHR2 ANKK1 ANKLE1 ANKMY2 ANKRD13B ANKRD2 ANKRD24 ANKRD37 ANKRD49 ANKRD52 ANKRD55 ANKRD63 ANKS4B APP AR ARAF ARHGAP23 ARHGEF37 ARX ASB10 ASB11 ASB12 ASB14 ASB15
ASB16 ASB18 ASB4 ATAD3B ATM ATXN2L AURKA AURKC AVPR1A BAHCC1 BARD1 BARX2 BCAR1 BCL2 BIN1 BLK BMAL1 BMP10 BMPR1A BMPR1B BMPR2 BMX BOC BRCA1 BRSK1
BRSK2 BUB1 CACNA1A CACNA1H CACNA1S CACNB1 CACNB2 CACNB3 CACNG2 CAMK1 CAMK1D CAMK1G CAMK2A CAMK2B CAMK2D CAMK2G CAMK4 CAMKK1 CAMKK2 CAMKV CAND1 CAPN2 CASK CASKIN1 CASP1
CAV3 CBX5 CCNA1 CCNA2 CCNB1 CCNB2 CCNB3 CCNC CCND1 CCND2 CCND3 CCNE1 CCNE2 CCNG1 CCNK CCNP CCNY CCNYL1 CD2AP CD44 CDC14A CDC37 CDC42BPA CDC42BPG CDK1
CDK10 CDK11A CDK11B CDK13 CDK14 CDK15 CDK16 CDK18 CDK19 CDK2 CDK20 CDK3 CDK4 CDK5 CDK5R1 CDK5R2 CDK8 CDK9 CDKL1 CDKL4 CDKL5 CDKN2A CDON CDX2 CELSR1
CHEK1 CHEK2 CHRNA1 CHUK CIT CLK1 CLK2 CLK3 CLK4 CNPPD1 CPNE7 CREB1 CREBBP CSK CSNK1A1 CSNK1A1L CSNK1D CSNK1E CSNK1G1 CSNK1G2 CSNK1G3 CSNK2A1 CSNK2A2 CSNK2A3 CTBP2
CTNNB1 CUL3 DAPK1 DAPK2 DAPK3 DCAF7 DCLK2 DDB1 DDR1 DDR2 DGKQ DGKZ DICER1 DLX2 DLX3 DLX5 DMPK DNAJA3 DVL1 DVL2 DYNLL1 DYRK1A DYRK1B DYRK2 DYRK3
DYRK4 DZANK1 ECSIT EGFR EGLN2 EIF2AK1 EMX1 ENAH EP300 EP400 EPHA10 EPHA2 EPHA8 EPHB4 EPHB6 EPS8L1 ERBB2 ERBB3 ERBB4 ERN2 ERVW-1 ESPN ESPNL ESR1 FAM117A
FAM117B FAM171A2 FAM53C FANK1 FEM1A FGFR1 FGFR2 FGFR4 FGFRL1 FGR FKBP1A FLT4 FN1 FOXA2 FOXK1 FOXO4 FRS2 FYN GATA6 GBX2 GLCCI1 GNB1 GPX1 GRAP GRAP2
GRB2 GRIN1 GRK1 GRK2 GRK4 GRK5 GRK6 GRK7 GSC GSG1L GSK3A GSK3B GUCY2C GUCY2D H2AX HDAC1 HDAC2 HDAC3 HDAC4 HDAC5 HDAC7 HDAC9 HECTD1 HIPK1 HIPK2
HIPK3 HIPK4 HLX HNF1A HOXA1 HOXA3 HOXA5 HOXB1 HOXB13 HOXB3 HOXD9 HRAS HSP90AA1 HSP90AB1 HSPA1L HSPA8 HUNK ICE1 ICE2 ID2 IDUA IGF1 IGSF8 IKBKB IKBKE
ILK INSRR INTS1 IRAK1 IRS2 IRS4 ITGB3 ITK JAK3 KALRN KANK3 KAT8 KAZN KCNH1 KIAA0232 KIT KMT2A KPNB1 KRAS KSR1 KSR2 LATS1 LATS2 LBX1 LCK
LDB1 LHX1 LHX5 LIMK1 LIMS2 LMNA LMTK1 LRRK1 LRRK2 LTK LYN LZTS2 LZTS3 MADD MAK MAP1LC3A MAP2K1 MAP2K2 MAP2K3 MAP2K6 MAP2K7 MAP3K1 MAP3K10 MAP3K11 MAP3K12
MAP3K14 MAP3K19 MAP3K2 MAP3K20 MAP3K21 MAP3K3 MAP3K4 MAP3K5 MAP3K6 MAP3K7 MAP3K8 MAP3K9 MAP4K1 MAP4K2 MAP4K3 MAP4K4 MAP4K5 MAPK1 MAPK11 MAPK12 MAPK13 MAPK14 MAPK15 MAPK3 MAPK4
MAPK6 MAPK7 MAPK8 MAPK8IP3 MAPKAPK2 MAPKAPK3 MAPKAPK5 MAPRE1 MAPRE3 MARK2 MARK3 MARK4 MAST1 MAST2 MAST3 MAST4 MATK MBP MCM7 MED23 MESP1 MIB1 MINK1 MIXL1 MKNK1
MKNK2 MKX MMS19 MNX1 MOK MSL3 MSX1 MTPN MUSK MYH11 MYH6 MYH7 MYH9 MYLK MYLK2 MYLK4 MYO3B MYOD1 MYOG NEDD4L NEK10 NEK11 NEK8 NEK9 NEO1
NEU2 NF2 NFKB2 NFKBIZ NKX2-5 NKX2-6 NKX3-1 NLK NMRK2 NOS1 NOTCH1 NOTCH2 NOTCH4 NPAS4 NPR1 NRAS NRBP1 NRG1 NTRK1 NUAK1 NUAK2 OBSCN OBSL1 OTOR OXSR1
PAK1 PAK2 PAK3 PAK4 PAK5 PAK6 PAX1 PCBD1 PCBD2 PDGFRB PDPK1 PDX1 PEX10 PHKG1 PHKG2 PIN1 PINK1 PITX1 PITX3 PKM PKMYT1 PKN1 PKN3 PLA2G6 PLK1
PLK2 PLK3 PLK5 PLS3 PNCK POU6F1 PPFIA4 PPP1CA PPP1CB PPP1R12C PPP1R16A PPP1R27 PPP1R3F PPP2CA PRDM6 PRKAA1 PRKAA2 PRKACA PRKACB PRKACG PRKAR1A PRKAR1B PRKAR2A PRKAR2B PRKCA
PRKCB PRKCD PRKCE PRKCG PRKCH PRKCI PRKCQ PRKCZ PRKD1 PRKD2 PRKG1 PRKG2 PRKX PRKY PRP4K PRPF6 PSKH1 PSMD4 PTGES3 PTK2 PTK2B PTK6 PTK7 RAD23B RAD50
RANBP9 RB1 RBL1 RBL2 RCAN1 RET RIOK3 RIPK1 RNF169 ROCK1 ROR1 ROR2 RPS6KA1 RPS6KA2 RPS6KA3 RPS6KA4 RPS6KA5 RPS6KB1 RPS6KB2 RPS6KL1 RXRA SBK2 SF3A1 SGK1 SGK2
SGK3 SH2D2A SHB SHH SIK1 SIK2 SIK3 SIPA1L1 SIPA1L2 SIPA1L3 SIRT1 SIX1 SIX4 SKI SLK SMAD2 SMAD3 SMARCA4 SMARCD3 SNTA1 SOCS1 SOX15 SOX8 SPEG SQSTM1
SRC SRCIN1 SRF SRMS SRPK1 SRPK2 SRPK3 STAT1 STAT3 STK11 STK24 STK25 STK3 STK32A STK32B STK32C STK33 STK36 STK38 STK4 STK40 STKLD1 STUB1 SUMO1 SUMO2
SYMPK TAOK1 TAOK2 TBCK TBX3 TCAP TCEAL1 TCF15 TECR TESK1 TEX14 TGFBR1 TGFBR2 THRA TIE1 TLK1 TLK2 TLX1 TLX2 TNK2 TNNI3K TP53 TPM1 TRAF2 TRAF6
TRIB1 TRIB3 TRIM28 TRIO TROAP TSC1 TSC2 TSSK1B TSSK2 TSSK3 TSSK4 TSSK6 TTBK1 TTBK2 TTN UFSP1 ULK1 ULK2 ULK3 ULK4 USH1G USP11 USP2 USP7 VAV2
VRK3 VSX2 WDR6 WNK2 WNK3 YWHAE YWHAQ YWHAZ ZAP70 ZFHX3 ZNF516
